# Zfp641

Organism: Mus musculus
Source: miEAA, miRTarBase mature

microRNAs (9):
mmu-let-7b-5p mmu-miR-129-5p mmu-miR-466d-5p mmu-miR-466f mmu-miR-466f-5p mmu-miR-466i-5p mmu-miR-466k mmu-miR-466l-5p mmu-miR-686
